microRNA set: SV2B
Species: Homo sapiens
Database: miEAA, NPInter mature

microRNAs (53):
hsa-miR-383-5p, hsa-miR-4276, hsa-miR-1183, hsa-miR-548j-5p, hsa-miR-101-3p, hsa-miR-509-3p, hsa-miR-548c-3p, hsa-miR-1911-3p, hsa-miR-138-2-3p, hsa-miR-607, hsa-miR-3128, hsa-miR-1224-3p, hsa-miR-1206, hsa-miR-3164, hsa-miR-548i, hsa-miR-450b-3p, hsa-miR-518a-3p, hsa-miR-484, hsa-miR-331-3p, hsa-miR-4252, hsa-miR-296-3p, hsa-miR-548l, hsa-miR-337-3p, hsa-miR-548a-5p, hsa-miR-888-3p,
hsa-miR-1294, hsa-miR-4318, hsa-miR-455-3p, hsa-miR-629-3p, hsa-miR-21-3p, hsa-miR-135a-5p, hsa-miR-579-3p, hsa-miR-16-2-3p, hsa-miR-431-3p, hsa-miR-3194-5p, hsa-miR-141-3p, hsa-miR-195-3p, hsa-miR-219a-1-3p, hsa-miR-548b-3p, hsa-miR-527, hsa-miR-664a-3p, hsa-miR-150-3p, hsa-miR-497-3p, hsa-miR-371a-3p, hsa-miR-559, hsa-miR-548w, hsa-miR-764, hsa-miR-548d-3p, hsa-miR-1267, hsa-miR-548n,
hsa-miR-548h-5p, hsa-miR-135b-3p, hsa-miR-200a-3p
